mantle zone of r8BI
Mus musculus (genes given as human orthologs), Harmonizome dataset Allen Brain Atlas Adult Mouse Brain Tissue Gene Expression Profiles

Set type: tissue
Association: gene-tissue associations by differential expression of gene across tissues
Measurement: gene expression by in situ hybridization

High expression (902):
MRPL30 AURKB SYCP3 PARVB BTBD6 TBKBP1 POLR3A MCM9 CD5 DDX11 TMED5 ZP2 CCDC66 GEMIN5 GREB1L RSPO3 ST8SIA4 CNDP1 CABP4 NODAL GIMAP8 TMC4 CCDC34 TWNK IL12RB1
MINDY1 TAAR2 RCL1 MC3R OLIG3 PTCHD1 HILPDA C16orf78 TNNT2 PDE8A DMBT1 KLHDC10 RTL5 PLSCR5 ERAS ZNF408 AXIN1 GARNL3 BPIFA3 CSK PTGDR2 SGF29 GTF3A UTP14C TEAD4
OR2C1 PMEL PLA1A KRT35 PATL2 CASP8AP2 ETV3 DMRTA1 RPF1 H3C8 NUDT18 FBXO17 NPVF TADA2B SLIRP NUDT22 IFT22 MARCHF10 PTPRT BORCS8 FAM170B TAF11 HOGA1 SPATA32 DSG2
KCP ZNF665 ENTREP1 ITGAE OVCA2 LRP11 BLTP3A COPS9 UCK1 MAP4K5 YJU2B CEP164 SEMA4F TMEM150C SHE NDUFAF2 XPNPEP2 GPER1 ZDHHC21 POU4F3 YTHDC2 PIK3C3 B4GALNT2 TYR ARMCX5
PRORP WDR81 TEX28 ENGASE GBE1 EMD TRPM1 SLC39A9 TRPV1 NRCAM UTS2B HEATR5A SPOPL CRH TMEM169 RBBP5 JMJD8 COPG2 THADA PRODH2 FBXL21P TAFA5 CMSS1 ACACA CCDC110
PTDSS1 RPUSD4 FCF1 MSH6 EIF3F TAS2R38 ALX1 SLC35F6 CCNDBP1 SHOC2 ELMOD3 LY6G6D HELZ MRPL33 USP49 VEGFB LRRIQ4 FBXO28 OR10V1 GRAMD2B TRAK1 DNAH11 MED19 MOK PLEKHA8
DPYSL4 CDC16 C1orf210 ENPP5 DCUN1D1 IDH3G EXOC3L2 PPP1R3A FAM170A FASTKD2 SH3RF3 CABYR NUS1 SETD7 DCDC1 SNCG EIF3D DDR1 SGSM3 SCN9A AKT1S1 RASGRP3 NRG3 C18orf32 FIG4
GJD2 ELF4 GPRIN2 BCAP31 C10orf62 LRRC72 IFNGR1 BIN3 GABRG1 UBE2W PGCKA1 GBA1 METTL26 CLDND2 ANKRD61 ATP6V1H SCARB2 BMPR2 IHO1 VPS35L DIS3L TTC9 SKA1 AP1G1 ABHD10
SAXO1 PTPMT1 RNF222 KCNG1 CTSW WNT2B HSPA12B TBATA GSX2 FAM174A CD164 FBXW2 SYCE2 EPRS1 LVRN JKAMP TAGLN3 KLRG1 IFT74 KCNA3 VRTN SLC25A11 YPEL5 MAGEB18 ZC3HAV1L
NEK3 FAM217A RGS19 PAPSS2 TANGO6 MTOR ZNF786 APBB3 ZNF597 SH3PXD2A AQP11 BIN1 TMEM52B KRT4 KIF1A PLEKHS1 C3orf38 HMX1 TADA3 SAMD15 TMF1 GRB14 SUPT16H NDUFAF1 TMEM60
CD109 TTC34 SLC33A2 SCTR SMAP2 C2orf42 DERL3 STX17 PRSS35 JAK3 ABTB2 BPNT2 FJX1 SPOCK2 PAQR8 MOSPD3 LILRB4 TMEM192 FXR1 TLCD3A WDR70 SRP68 MARS1 ZNF513 RAN
TMUB2 SLC10A5 SLC23A3 SNF8 PFKFB1 ZBTB42 IL10RA UBE3C TIMM22 SMOC2 RNF6 CHM PEAR1 MLXIP IRAK1 RAB7A KIF26B FDPS ADORA3 PPP2R1B PARPBP ACSL1 SPSB1 TBX21 GLRX
PTK7 SULT4A1 TSHB HACD1 HMGB4 ADAM19 KCNJ12 ARHGEF17 AWAT1 IRGQ PUS3 CD80 CENPK PEX11B DENND2C SLC6A15 IRF7 CIB3 BIVM GAB1 POU4F1 OR13A1 CPTP LIPM MSMO1
SLC35B4 UBE2Z TENT5D TIE1 TOP2A TRAF7 SPRR1A PLCXD2 ATP6V0B STK38L UBR4 TLE5 ANO2 OR2T6 USP5 CPSF2 MYO18A C8orf74 SPATA20 CIMAP1A FAM111A CDKN2B VDAC1 INSIG1 RNF7
AIF1 TMEM250 COLEC11 PRPF40B BATF2 MFSD6 KLHL26 SERPINF1 ATP6V1A PKD1L2 IRGM MCM3 ZNF251 SH3BGRL2 PSMA7 PCGF3 SERAC1 KIF2A SYT8 ENO1 CDC50B ADAMTS10 POLR1C NCS1 ATP5F1A
BDKRB2 CDKAL1 MTR MAP3K11 FAM209B CDCA4 GHR LIG1 LRRC10B EIF4G3 PHYKPL BCL2L1 KPNA2 TGM4 C10orf71 PHKB MTF1 MAST4 UROD IQCJ RHOT1 NEFL WNT4 CLCN3 TRIB1
XK SPN KREMEN2 FRMD4B ATP5PB UCP3 FMN1 FSIP1 MSGN1 EPB41L3 KLHL25 SRP54 PPFIBP2 PREB ARRDC2 ACSM4 ASB11 RAB11FIP5 DOK4 MOCS2 APOL6 SUPT3H PPP2R3C KCNMB2 RBM4B
PDPN SNAP91 SCPEP1 KPLCE FBXO44 MTAP SNX14 FOXO4 NDUFA9 BEAN1 OAZ2 CCT8 RRAGB PHKG1 MPND ATXN7L3 DHX37 EIF4EBP3 PTCRA GP9 ACTR5 ISCU FRS3 TMC6 DECR1
USP18 NMRK1 STAC EIF4ENIF1 ELOC IL20RA APAF1 PSPN PHB1 RUVBL1 REEP1 DNAJC6 ESF1 FGGY DYNC1LI2 THUMPD2 SURF1 HEATR6 PCLAF SPRYD3 MGAT4B PREPL SNTA1 ZNF827 APC2
OR1M1 CHMP3 DBNL PARN ABCB8 SDHD MSH4 PSMC6 SMU1 GPSM3 GAS2L1 CDC42BPB DSE S100A10 ARL5B ACTA2 DUS4L PSENEN GALNT1 LHX5 RBM19 BICD1 ATP5F1C LRRC34 PIGW
SACK1E DEPDC7 TMEM114 AKAP6 C1QBP OCM CYP2C18 PFN1 GPR26 ESS2 ARHGAP35 IPMK NKPD1 CD302 DDX60 ARL2 AURKAIP1 SIGLEC8 RRAS PMM1 PCNX3 LIN9 RANBP1 SSNA1 PRAF2
PHF20 GREB1 ATP2C2 QPRT DPEP3 EMC10 GPR139 PIK3CA C2orf81 HOXD3 SPATA7 GPATCH2L HPX SZT2 REM1 ANGPTL6 KANSL2 NFE2L2 PSMD1 GATAD1 UCHL1 CAPN3 FGFBP3 UPF3A FADS3
ZBTB6 TFPI GGT6 WBP2NL DRC10 RAB2A TRAF3 KLHL15 DNAH9 MAP3K20 SELENOV PNPLA7 LRRC8C PADI2 TEDC2 USO1 GPR183 CD84 RIMS4 ETAA1 GML VIT PGC MIF FOXR1
SLCO2A1 TRIP13 OS9 KAT5 LIN52 FECH MGARP COX6A1 TCFL5 FBXL17 TAF1B TUBB1 INO80D RHOA CLASP1 UBE2N ABRAXAS2 RBIS GPHB5 ANGPTL2 APBB2 TRAF4 RAB6B PIK3R3 RANBP3
C16orf86 AIFM2 VCP RUSF1 EPB41L1 PCSK4 BCAS2 GPR45 ZNRD2 FUT4 UTP3 RPL7A DND1 DNAJB4 MKI67 KLHL18 BEND3 NUP133 EPPK1 SLC27A2 PGP GUK1 RTL8C MON1A RTL3
ISCA2 PRRG4 DDX1 STK3 TMT1A KLHDC2 CRABP2 CCNH GGCT SPATA3 NME2 KLHL38 ANAPC2 MRPL19 F11 AURKA CCDC185 WNT8B PDE4B SNX27 MORF4L1 ABCA4 CLTC TRAPPC4 LPIN1
ZHX1 RRP15 LRRC73 DUT MED18 MISO1 ALOX5 LRRC15 TPCN2 ADCY3 YPEL4 CRTAC1 TMEM230 C9orf72 BCAR1 RPP30 MYC DNAAF9 SRARP PITPNM3 CATSPERB EMILIN3 SETBP1 ABHD8 MTMR3
TLE6 FLOT2 SLC7A1 ZW10 NDUFS8 DCTD PLK3 SCRN3 L3HYPDH EEF2 ATP6V0E2 LRRC8A TMPRSS11F ENDOG GPX2 CHP1 PAX4 PNLIPRP1 CNIH3 NDST2 LCP2 ELAC2 NDUFA8 FAM163A PHLDB2
UNC93A DPM2 THOC5 CTBP1 HGS REG3G C6orf118 TTC1 PRKAA1 MOCOS ATOSB STK35 NOX3 TUBE1 WFIKKN1 TFDP2 CLTB ACP6 IFT70B KRTCAP2 RNF144A PCBP3 SIGMAR1 R3HCC1L TTBK1
LAMTOR1 SLU7 ASB2 ADAMTS13 TAS2R4 MATCAP2 PLAC8 TAOK2 SPRYD4 ANKRD46 TMEM171 S100A5 SCN10A IQCK KCNA6 NDUFA7 SMCO2 MS4A6A ZDHHC22 CCT4 TRAF5 MRTFA NOC3L WDR89 TXNDC8
HDHD3 FAM89A ATP6V1F GFI1B TGFBR3 NOD2 SMIM12 HYPK BEX3 VEGFD KLF6 CCDC90B KXD1 MAPK9 SNX19 ZNF750 UBE2V2 AUH PEX5L APOB TIPARP GUCY1A2 S1PR4 SLC1A7 PRDM10
RBBP4 POPDC2 CS ZSCAN12 PALB2 IL6R LGR5 BCAT2 YWHAH LNPEP SPINT4 HEMK2 ERVFRD-1 IFNG WDFY4 SLC35B2 TCF19 STX18 SERPINA3 EIF2S3 TMEM139 TNNI3K GNG11 TJP3 PTPN18
CSNK1G2 LYRM4 TRMT10A PGM1 PTPRR PRPF18 KLHL12 ING1 HMX3 CLINT1 CSGALNACT2 MRPL39 PPY CRLF2 ZNF395 AFM MR1 TRAPPC8 CDK5RAP1 VNN1 TOR4A LIPT2 STX19 ZNF112 COX7B
ZNF618 NDUFA2 ZNF628 ESD ALG2 ELP3 PLCL1 ZNF654 PNRC1 PAQR7 TTC27 RRAGC HGH1 NR1D1 RGN NDUFV2 FIGNL1 MBOAT1 SLC9A6 ANKRD55 C3orf52 FAM221A ARHGAP44 GRIN3B GALNT15
CDC42EP5 RGS17 NUCB1 COPS6 ODF2L BARX2 RAB13 PRSS42P FAM171A2 PEX11A KLF1 POC1B PRRX2 ACTR3 IFT54 GTF3C6 RETN MLXIPL DIO1 FOXI2 RAB3GAP1 CCM2 GOT2 DLGAP3 TMCO1
MDGA1 FSHB NT5C EPGN APLP1 DNAJB7 PRPSAP2 SDR16C5 SHISAL2B SLC12A4 ADM KATNBL1 LMX1A ZFAND2B IMP3 SINHCAF HEXA AZIN2 SCN7A ERBIN DPT KGD4 SLA PSMB1 SC5D
SLC22A13 COL2A1

Low expression (682):
VWA3B, SESN2, POFUT3, RASL12, TRIM40, CRY1, ETV4, TMEM174, HACL1, CDC42SE1, C1QA, CENPE, TAF3, ERRFI1, EIF4EBP1, FBXO4, TBC1D10A, WASF2, PPP1R16B, AGBL5, AGPAT1, HSF5, WDR83, MMRN1, C11orf68,
EDNRB, KCNK4, PTPN21, OSBPL2, HNRNPLL, PARP2, UACA, SNX24, EYA3, UNC13B, EMSY, ELP6, SIGLECL1, POGK, CDC40, ELL, FGFR4, MED13L, METTL25B, EMILIN1, PSMB8, CCAR2, SMARCAD1, LAMA5, B2M,
ITGB7, LDB2, FAM133B, WIPI1, WNT3A, OOEP, SOX18, PRDM16, GTF2A1L, BCL2L14, SSU72, IFFO2, VOPP1, FMOD, MTMR4, IFRD1, RNF141, CYB561, AMZ2, FZD7, CSPG4, SYS1, TNPO1, SVEP1, HMG20A,
DCAF12, SNX18, ABHD13, RNF133, TECRL, BANP, WNT10A, NAA35, CCDC166, AIDA, HSD17B4, ICAM5, FAM20A, SMYD5, ORAI3, GEN1, TMPRSS15, SUGP2, SLC27A1, DCHS1, GLRX2, UBL7, DCTN5, CHRNA10, MYOG,
RGS13, TRMT10C, INTS14, TIA1, SMTNL1, CALR, HS2ST1, MYNN, LRRTM1, HTRA3, MYF6, RRS1, KCNK16, PCED1A, CLK4, CNTROB, SIKE1, MIF4GD, SLC46A3, PAWR, MYT1L, CBFA2T3, GRK4, BCL9, SLC25A45,
SAPCD2, TARDBP, ZCWPW1, MAFF, CAVIN3, MCL1, OLFML3, MOXD1, CYREN, CCDC51, KIAA1191, EPB41L2, STX3, LENEP, CHRND, ANKRD27, PNOC, ENPP1, PSMC3IP, ASRGL1, RNF114, EXOC3L4, TLX1, KCNIP3, PDZD11,
CD47, SIGLEC1, CAPG, GALNT5, NUP107, PTK2, EDEM2, SLC6A1, APOH, PTPRZ1, POLE, ACR, TMEM167B, SPTBN1, TREM2, PRPF19, OXGR1, CENPT, OR14J1, NOP2, SH3RF2, TCF4, C2orf80, CNIH4, CDX1,
PLCG1, POLA2, TMEM222, THBS4, DERL1, TRIM17, CTSA, BLK, ZWILCH, SLC17A9, TEX9, SLFN12L, DSCC1, WHR1, PCED1B, NUSAP1, NUP88, INTS6, ASPSCR1, FAM161B, ZNF605, MACROH2A1, EEPD1, RBM8A, ANKRD45,
CHRNE, THBD, TUBGCP2, ERLEC1, SOBP, KLF2, XRCC2, NNAT, RIPK1, CIRBP, MYCL, PLEKHH2, SPTBN4, PABIR1, KIRREL3, BCAR3, C1QTNF4, BMPR1A, AP1M2, NME6, PPDPF, RFX4, IQGAP3, MRC1, TRIM60,
OXNAD1, PTGER4, RBP3, MED25, SAMD8, MOCS3, ACOT2, GIT2, UBL4B, ZDHHC6, HOATZ, TJP2, SERPINF2, CDNF, OPN1SW, MFNG, TFEB, LYSMD4, KDELR1, SSUH2, FGFBP1, FBXO21, NCKAP1L, FAM81A, MPV17L2,
A4GNT, CILK1, RHOT2, GAPT, CDH15, PTN, STK26, NCOA1, FLNC, TAF4, PIGL, ATF7IP, IFRD2, ZNF646, SDAD1, CMKLR1, MAT2A, ARHGAP31, CCND2, SMARCD1, TRANK1, PARP6, FAT4, SLC19A3, SMPDL3B,
PER2, PIWIL2, ARCN1, ZC3H10, TNFRSF1A, DCLRE1A, UBTD1, FXR2, C1QC, BICDL2, ALDH3A2, ELK4, LCN2, CFAP410, SFRP5, DYNLT1, KLHL42, PSORS1C2, DNASE1L3, GRIK2, SEC61A1, DLG1, NUDT3, ZBTB5, PRPF6,
CTPS2, TRIL, PPA2, BRMS1, CBFA2T2, TEX56P, DHRS7B, CPT1B, PLA2G3, MICOS13, S100A1, ARHGAP9, KDM3A, GNB1L, LIN28A, PDZRN4, CPA2, DNAJB8, KIRREL1, DNAI4, PIK3R6, MYO3A, BAZ1B, SET, TM4SF5,
RPL22, CTXN1, FBXL7, PCDHGA8, TIGD3, CDK5R2, EXOC3, H2BW2, SLC10A2, SIX2, GRIN2C, SOX14, SPON1, PHC1, BHLHA9, PRSS16, CARS1, USP37, GRIA2, LTBP4, SIRAL2, MEGF10, WBP11, SDCCAG8, LDHC,
CSNK1G1, TACC3, TPK1, ATAD3A, GPR151, EPHA10, RRM2, SEMA3F, ZMYND10, SENP6, SLC25A23, FAM32A, OMA1, RMI1, STXBP5, USP4, BDH2, GSK3B, SERPINB4, LDLRAD3, HIGD1C, ARL13B, TMEM116, FTH1, E2F5,
DUSP29, GJC1, CARNMT1, KLF4, NDFIP1, ANAPC1, RHBDD1, GCLC, COPG1, LOC102723545, RRP7A, VPS45, CDT1, N4BP2L2, MON1B, CCDC73, EFNA1, DCTN6, CDC27, PCDHGB5, SPTB, ERBB3, FAM20B, EXOSC10, PAX1,
CD68, FOSB, RO60, COMMD7, EED, UBR7, ARHGAP23, OXTR, RPS6KB2, ZBTB34, GAPVD1, PIK3R2, NAGPA, ALAS1, DGAT2, PCNX4, MEGF6, WDR45B, RBM10, ARHGAP29, PITX2, NCKAP5, CHRNG, ITPRIPL2, VPS37D,
PDK1, NEU3, MACC1, ACTRT2, DPPA5, ISL2, S100A8, LCN8, DCLK1, MCCC2, CNFN, USP24, NOP14, VPS33B, TMC8, ELMO2, ETS2, SPRR3, DGKH, CDK5RAP3, C9orf152, KLF14, NGEF, IFITM3, SLC16A13,
MMP12, TBC1D8, DPYS, CDK13, DDX41, PALM, C9orf78, EXT2, AMOTL2, TMEM132A, CCDC9, MRPS16, CXXC1, LZTR1, WNT5A, RCN3, ETF1, ESM1, IFIT1, CCL25, CEMIP, GIMAP6, GABRA1, CPOX, KIF1C,
KCNQ4, AREG, OSBPL10, PSAP, TAF6L, TIMM17B, EEF1D, JAZF1, ZBTB2, FLCN, ZNF777, EGFR, BBIP1, EPHA5, DCLK2, ARHGAP1, NID1, DUS3L, TRIT1, ITPRID1, SNAI2, SAXO5, ZC3H12D, CEBPD, OVGP1,
ENG, AKR1C4, SYT14, SQOR, RABIF, UGT1A1, CHL1, ARSI, SLC2A2, ARID4A, RRP9, GPR119, NTN1, PRRT4, SCARF1, ATN1, OR4D6, CHN2, SLC35D3, SLC60A1, ZNF569, KCTD11, NUDT2, GXYLT1, MFGE8,
MED17, BBS9, BCAS1, TRPS1, OSER1, MPLKIP, KCNJ9, MGA, ITGB8, AEBP2, RAC1, TMEM100, LRP1, AGPAT5, PLAT, CARF, GATD1, SOX17, CLNK, DNAJC28, DTNB, U2AF2, GGA1, SETD4, BPTF,
MED29, MED30, PPIF, KRT79, CERS6, CABP5, ZNF467, BLNK, KALRN, TRPM7, COL1A2, MMP10, PCNX1, DCPS, EDC4, ESAM, TRIM6, RXFP1, ANK3, EFCAB14, RPL37, KCNK18, CHRNA9, GPR162, TXNL4A,
MYBPC3, MAP10, BCO1, PDLIM1, KY, CDK7, TRAF1, HSD17B12, NEUROG1, NUP214, ST8SIA2, RHOU, SERBP1, CLIP2, DNAH1, SBF1, SEC22A, IL38, DIS3L2, FGD3, PDSS1, NME8, RNF122, GRIN1, TET3,
MRPS17, MATR3, CTC1, KCNQ1, CA4, NRM, ADRB1, CSRNP3, LAMC3, CUL1, GABRB2, FGD1, BCCIP, ZNF644, DIDO1, A3GALT2, LAMP2, VMAC, PNPLA1, PLK2, RNF8, DLG5, CMTM2, MRPL48, SLC71A2,
SLC9A2, ARMCX1, TUBAL3, ZNF428, VPS9D1, NARF, METAP2, ZC3H12A, PIGS, CHTF8, UTP11, BRI3BP, TIMMDC1, SMIM24, NPEPPS, POP4, ALK, RPE, NTMT1, SAFB2, ARK2N, ITGAM, TBC1D20, ATAT1, OIP5,
PGLS, RHOBTB3, ELFN1, ENAM, IL12RB2, BMP1, SPAG5, NDEL1, RNASEL, KCNJ4, DEPDC1, ADGRB1, LINGO3, SRRT, PRSS58, C5AR2, TMEM245, CYBA, MPRIP, LRRC8B, ERLIN2, PHKA1, SAA2-SAA4, HVCN1, MVP,
E2F7, SERTAD3, PLCL2, FIGLA, MMP25, ADAMTS7, SCLY
